Gene set: MP:0000703 abnormal thymus morphology
Species: Mus musculus
Database: Enrichr library MGI Mammalian Phenotype 2017
Set type: genes associated with a phenotype

Genes (50):
Abca1, Abl1, Aire, Akt1, Asxl1, Atcay, Bcl2, Braf, Cbfb, Cbl, Cd3e, Cdk6, Cdkn1b, Clec4d, CTSV, Cxcr4, Dck, Dnase2a, Ets1, Foxp3, Ikzf1, Jag2, Jak3, Kifap3, Lamp2,
Lck, Lig4, Map3k14, Nras, Pax3, Pfdn1, Pikfyve, Prkdc, Ptpn22, Ptpn6, Pura, Rad50, Rag2, Ripk1, Rnasel, Smad7, Spns2, Terb1, Tespa1, Tgm2, Tle4, Trp53, Twist2, Vegfa, Zbtb1
